Disease: pheochromocytoma
Species: Homo sapiens
Database: Rat Genome Database disease ontology annotations
Description: An endocrine organ benign neoplasm that arises within the adrenal medulla, releasing epinephrines and norepinephrines hormones that cause either episodic or persistent high blood pressure.
Identifier: DOID:0050771
Synonyms: phaeochromocytoma; pheochromocytomas
Parent terms: is a endocrine organ benign neoplasm
Child terms with annotated genes: paraganglioma (80)
Evidence codes: EXP inferred from experiment; IAGP association of genotype and phenotype; IEP expression pattern; IMP mutant phenotype; ISO sequence orthology; ISS sequence or structural similarity

Genes annotated directly (23):
- CDKN1B (cyclin dependent kinase inhibitor 1B): ISO PMID:12036912
- CHGA (chromogranin A): EXP from CTD PMID:11116123 | disease progression, IEP PMID:2189303
- COMT (catechol-O-methyltransferase): EXP from CTD PMID:22569243
- DBH (dopamine beta-hydroxylase): EXP from CTD PMID:22569243
- DDC (dopa decarboxylase): EXP from CTD PMID:22569243
- DMBT1 (deleted in malignant brain tumors 1): ISO PMID:17102098
- EPAS1 (endothelial PAS domain protein 1): IAGP from ClinVar PMID:22931260
- GDNF (glial cell derived neurotrophic factor): EXP from CTD PMID:9215674
- HSD17B10 (hydroxysteroid 17-beta dehydrogenase 10): IMP PMID:25879199
- KIF1B (kinesin family member 1B): EXP from CTD; IAGP from ClinVar; IAGP from ClinVar PMID:18334619; 3 more
- KMT2D (lysine methyltransferase 2D): IAGP from ClinVar PMID:18414213
- L1CAM (L1 cell adhesion molecule): IEP PMID:20937862
- MAOA (monoamine oxidase A): EXP from CTD PMID:22569243
- MAOB (monoamine oxidase B): EXP from CTD PMID:22569243
- MAX (MYC associated transcriptional regulator X): EXP from CTD PMID:21685915; IAGP from ClinVar; IAGP from OMIM; 5 more
- NF1 (neurofibromin 1): EXP from CTD PMID:11151443
- RET (ret proto-oncogene): EXP from CTD PMID:12000816; IAGP from OMIM; IAGP from ClinVar PMID:10090908; 27 more
- SDHA (succinate dehydrogenase complex flavoprotein subunit A): IAGP from ClinVar PMID:16199547
- SDHB (succinate dehydrogenase complex iron sulfur subunit B): IAGP from ClinVar; IAGP from ClinVar PMID:11404820; IAGP PMID:11404820; 41 more
- SDHD (succinate dehydrogenase complex subunit D): IAGP from ClinVar PMID:11343322; IAGP from ClinVar PMID:11391796; IAGP from ClinVar PMID:11391798; 23 more
- TH (tyrosine hydroxylase): EXP from CTD PMID:22569243
- TMEM127 (transmembrane protein 127): EXP from CTD PMID:20154675; IAGP from ClinVar; IAGP from ClinVar PMID:17576681; 7 more | susceptibility, IAGP from OMIM
- VHL (von Hippel-Lindau tumor suppressor): EXP from CTD PMID:9215674; IAGP from ClinVar; IAGP from OMIM; 22 more

Further genes annotated to more specific terms (72):
- CACNA1D (calcium voltage-gated channel subunit alpha1 D)
- SAMD15 (sterile alpha motif domain containing 15)
- ALS2 (alsin Rho guanine nucleotide exchange factor ALS2)
- SLC25A11 (solute carrier family 25 member 11)
- TSGA10 (testis specific 10)
- TSGA13 (testis specific 13)
- ENOX2 (ecto-NOX disulfide-thiol exchanger 2)
- PIP4K2B (phosphatidylinositol-5-phosphate 4-kinase type 2 beta)
- TP53BP1 (tumor protein p53 binding protein 1)
- ZNF37A (zinc finger protein 37A)
- TMEM208 (transmembrane protein 208)
- CDK5RAP3 (CDK5 regulatory subunit associated protein 3)
- MIR34C (microRNA 34c)
- ZMYND11 (zinc finger MYND-type containing 11)
- RIOX2 (ribosomal oxygenase 2)
- PRKAR1A (protein kinase cAMP-dependent type I regulatory subunit alpha)
- STK40 (serine/threonine kinase 40)
- MTM1 (myotubularin 1)
- COX15 (cytochrome c oxidase assembly factor COX15)
- NAIP (NLR family apoptosis inhibitory protein)
- TFR2 (transferrin receptor 2)
- PTK6 (protein tyrosine kinase 6)
- BAP1 (BRCA1 associated deubiquitinase 1)
- AFG3L2 (AFG3 like matrix AAA peptidase subunit 2)
- PTPRD (protein tyrosine phosphatase receptor type D)
- XPOT (exportin for tRNA)
- VEZT (vezatin, adherens junctions transmembrane protein)
- COA8 (cytochrome c oxidase assembly factor 8)
- RARS2 (arginyl-tRNA synthetase 2, mitochondrial)
- CARTPT (CART prepropeptide)
- CSTF1 (cleavage stimulation factor subunit 1)
- GANAB (glucosidase II alpha subunit)
- B9D1 (B9 domain containing 1)
- NSMCE4A (NSE4A component of SMC5/6 complex)
- LOC130055850
- PHC3 (polyhomeotic homolog 3)
- APEH (acylaminoacyl-peptide hydrolase)
- PEX3 (peroxisomal biogenesis factor 3)
- C11orf52 (chromosome 11 open reading frame 52)
- CSDE1 (cold shock domain containing E1)
- LOC126861339
- EIF3E (eukaryotic translation initiation factor 3 subunit E)
- DLST (dihydrolipoamide S-succinyltransferase)
- PIK3C2A (phosphatidylinositol-4-phosphate 3-kinase catalytic subunit type 2 alpha)
- MIER2 (MIER family member 2)
- BIRC2 (baculoviral IAP repeat containing 2)
- TRIM31 (tripartite motif containing 31)
- CCDC30 (coiled-coil domain containing 30)
- VSIG4 (V-set and immunoglobulin domain containing 4)
- USP9X (ubiquitin specific peptidase 9 X-linked)
- LOC129934333
- SIRT6 (sirtuin 6)
- SDHAF2 (succinate dehydrogenase complex assembly factor 2)
- LIPJ (lipase family member J)
- MALT1 (MALT1 paracaspase)
- PSME4 (proteasome activator subunit 4)
- CDC27 (cell division cycle 27)
- VEGFA (vascular endothelial growth factor A)
- RSRC2 (arginine and serine rich coiled-coil 2)
- HES1 (hes family bHLH transcription factor 1)
- CDK5RAP2 (CDK5 regulatory subunit associated protein 2)
- HSP90AA1 (heat shock protein 90 alpha family class A member 1)
- IDE (insulin degrading enzyme)
- POU2F1 (POU class 2 homeobox 1)
- SSTR2 (somatostatin receptor 2)
- PCYOX1 (prenylcysteine oxidase 1)
- GMPR (guanosine monophosphate reductase)
- SDHC (succinate dehydrogenase complex subunit C)
- RIOK1 (RIO kinase 1)
- DDX19A (DEAD-box helicase 19A)
- FEM1B (fem-1 homolog B)
- MIR34B (microRNA 34b)
